protein binding (part 61 of 61)
Homo sapiens, Gene Ontology annotations

Binding to a protein.

Identifier: GO:0005515
Synonyms: protein amino acid binding
Parent terms: is a binding
Child terms with annotated genes: SNARE binding (98); opsonin binding (21); complement binding (25); farnesylated protein binding (1); G-protein alpha-subunit binding (31); fibronectin binding (29); p53 binding (71); opsin binding (5); dystroglycan binding (12); signaling receptor binding (1356); calmodulin binding (123); lamin binding (17); profilin binding (12); beta-catenin binding (105); cytoskeletal protein binding (962); transcription factor binding (592); Wnt-protein binding (31); growth factor binding (128); enzyme binding (2112); protein domain specific binding (603); cytokine binding (142); clathrin binding (47); cyclin binding (32); hemoglobin binding (9); GTP-dependent protein binding (24); beta-2-microglobulin binding (11); kininogen binding (2); heat shock protein binding (133); translation initiation factor binding (33); G-protein beta-subunit binding (24); G-protein gamma-subunit binding (2); haptoglobin binding (2); ubiquitin-like protein binding (112); copper-dependent protein binding (2); GTPase activating protein binding (12); apolipoprotein binding (18); very-low-density lipoprotein particle binding (5); inhibin binding (4); nodal binding (6); co-receptor binding (13); histone binding (172); identical protein binding (2226); X11-like protein binding (1); ATP-dependent protein binding (7); SMC family protein binding (1); laminin binding (25); proteoglycan binding (40); angiostatin binding (4); phosphatidylinositol 3-kinase binding (27); insulin binding (5); insulin receptor substrate binding (13); transmembrane transporter binding (148); S100 protein binding (14); alpha-catenin binding (11); gamma-catenin binding (12); dynein light chain binding (9); dynein heavy chain binding (14); dynein intermediate chain binding (37); TRAIL binding (5); SMAD binding (79)
Aspect: molecular function
Further genes annotated only to more specific terms: 1014
Evidence codes: IDA direct assay; IMP mutant phenotype; IPI physical interaction; ISS sequence or structural similarity; TAS traceable author statement

Genes annotated directly, continued:
- RASGRP4: enables, IPI with DYNLL1 PMID:32296183; IPI with BNIP2 PMID:32296183; IPI with SEC22A PMID:32296183; IPI with TMPRSS4 PMID:32296183
- PRKCA: enables, IPI with SDC4 PMID:12571249; IPI with ADAP1 PMID:12893243; IPI with PRKCE PMID:16810323; IPI with PATJ PMID:17235357; 97 more
- DBF4: enables, IPI with CDC7 PMID:16899510; IPI with CDC7 PMID:23064647; IPI with CDC7 PMID:28514442; IPI with PSIP1 PMID:29997176; 10 more
- SLIT2: enables, IPI with NTN1 PMID:10102268; IPI with ROBO1 PMID:17848514
- C8G: enables, IPI with UBQLN2 PMID:32296183
- CCL4L1: enables, IPI with SLC30A2 PMID:25416956; IPI with GET1 PMID:32296183; IPI with GPR42 PMID:32296183; IPI with COQ9 PMID:32296183; 29 more
- SYT2: enables, IPI with HTT PMID:17500595; IPI with SCAMP5 PMID:19234194; IPI with SYT1 PMID:28514442; IPI with ACADL PMID:28514442; 28 more
- TUBGCP3: enables, IPI with CDK5RAP2 PMID:17959831; IPI with TUBG1 PMID:9566969
- RPS19BP1 (ribosomal protein S19 binding protein 1): enables, IPI with SIRT1 (occurs in nucleoplasm) PMID:17964266; IPI with SIRT1 (occurs in nucleoplasm) PMID:24681097; IPI with SIAH1 PMID:25416956; IPI with CYSRT1 PMID:32296183; 11 more
- IFT88: enables, IPI with CENPF PMID:25564561; IPI with IFT52 PMID:26980730; IPI with ENTR1 PMID:27767179; IPI with ENTR1 (occurs in centrosome) PMID:27767179; 8 more
- LIN7C: enables, IPI with CFTR PMID:17110338; IPI with DLG1 PMID:21849460; IPI with UniProtKB:Q20NS3 PMID:21849460; IPI with YAP1 PMID:24255178; 41 more
- S100A13: enables, IPI with IL1A PMID:12746488; IPI with SYT1 PMID:19284995; IPI with PLEKHF2 PMID:25416956; IPI with S100A14 PMID:32296183; 1 more
- TMEM14B: enables, IPI with IQGAP1 PMID:29033352; IPI with UniProtKB:A0A087WZY1 PMID:32296183; IPI with TMEM120B PMID:32296183; IPI with HIGD1C PMID:32296183; 208 more
- PDS5A: enables, IPI with UniProtKB:Q9CPY3 PMID:15837422; IPI with RAD21 (occurs in nucleus; occurs in cohesin complex) PMID:15855230; IPI with STAG2 (occurs in nucleus; occurs in cohesin complex) PMID:15855230; IPI with STAG1 (occurs in nucleus; occurs in cohesin complex) PMID:15855230; 23 more
- GEMIN7 (gem nuclear organelle associated protein 7): enables, IPI with SNRPB PMID:12065586; IPI with SNRPE PMID:12065586; IPI with SNRPD2 PMID:12065586; IPI with SNRPD3 PMID:12065586; 16 more
- ZNF248: enables, IPI with UniProtKB:Q6FHY5 PMID:32296183
- ELF2: enables, IPI with RUNX1 PMID:14970218; IPI with GATA3 PMID:19674970
- TMEM86B: enables, IPI with BCL2L13 PMID:25416956; IPI with TSNARE1 PMID:32296183; IPI with SMIM1 PMID:32296183; IPI with C2CD2L PMID:32296183; 100 more
- APLP1: enables, IPI with ZNF24 PMID:16169070; IPI with APP PMID:16193067; IPI with APLP2 PMID:16193067; IPI with MED12 PMID:21293490; 2 more
- CDH2: enables, IPI with CTNNB1 PMID:17057644; IPI with JUP PMID:17098867; IPI with CTNNB1 PMID:17098867; IPI with CTNNB1 PMID:17510365; 11 more
- COLGALT2: enables, IPI with UBQLN1 PMID:25416956; IPI with SEMG1 PMID:28514442; IPI with C1QTNF3 PMID:28514442; IPI with HPCAL1 PMID:32296183; 3 more
- IGFN1: enables, IPI with MEOX2 PMID:25416956; IPI with CRX PMID:32296183; IPI with DDAH2 PMID:32296183; IPI with ZNF688 PMID:32296183; 38 more
- NACC1: enables, IPI with ZBTB9 PMID:28514442; IPI with LGALS8 PMID:32296183; IPI with PRPF3 PMID:32296183; IPI with UBTFL1 PMID:32296183; 9 more
- MRPS23: enables, IPI with UniProtKB:P19712-PRO_0000038050 PMID:24965446; IPI with USHBP1 PMID:25416956; IPI with POLR1C PMID:32296183; IPI with GSC2 PMID:32296183
- KCNIP4: enables, IPI with COL1A2 PMID:26871637; IPI with COL1A2 PMID:32296183; IPI with TRH PMID:32296183; IPI with ASPH PMID:32296183; 4 more
- GRID2: enables, IPI with CBLN1 PMID:27418511; IPI with GRID2IP PMID:36115835; IPI with MPDZ PMID:36115835; IPI with DLG4 PMID:36115835; 17 more
- ATP10A: enables, IPI with CDC50A PMID:21914794; IPI with CDC50A PMID:25947375; IPI with CDC50A PMID:31571211
- DDX25: enables, IPI with NFKBID PMID:32296183; IPI with TFIP11 PMID:32296183
- ATP6V1E1: enables, IPI with ALDOC PMID:11399750; IPI with ATP6V1G1 PMID:16169070; IPI with ZFP36 PMID:21784977; IPI with ATP6V1G1 PMID:35271311
- TAGLN2: enables, IPI with ACTB PMID:21577206; IPI with TAGLN3 PMID:28514442; IPI with HTT PMID:32814053; IPI with DNM2 PMID:32814053; 3 more
- P2RY2: enables, IPI with BRK1 PMID:32814053
- LARP7: enables, IPI with HEXIM1 PMID:18281698; IPI with CDK9 PMID:18281698; IPI with HEXIM1 PMID:18483487; IPI with CDK9 PMID:18483487; 26 more
- VWA8: enables, IPI with PEX7 PMID:30204880; IPI with UniProtKB:Q8R537 PMID:30204880; IPI with UniProtKB:Q920N5 PMID:30204880
- CTF1: enables, IPI with MAGEA6 PMID:25416956; IPI with MAGEA6 PMID:32296183
- THRB: enables, IPI with UniProtKB:Q60974 PMID:12904255; IPI with NR0B1 PMID:15100213; IPI with GTF2H1 PMID:15625236; IPI with NCOR2 PMID:20956942; 2 more
- PRM1: enables, IPI with CLK2 PMID:32296183
- CWF19L2: enables, IPI with STX11 PMID:25416956; IPI with TRIM37 PMID:25416956; IPI with VIM PMID:25416956; IPI with TRIM27 PMID:25416956; 90 more
- LMOD3: enables, IPI with LMO2 PMID:32296183
- CCT4: enables, IPI with TCP1 (occurs in nucleus) PMID:16085932; IPI with OLR1 PMID:24846140; IPI with WRAP53 PMID:25467444; IPI with TCP1 (occurs in nucleus) PMID:30021884; 7 more
- JPT2: enables, IPI with TPCN1 PMID:15094197
- CCNB2: enables, IPI with CDK2 PMID:15232106; IPI with CDKN1A PMID:15232106; IPI with FLNA PMID:17408621; IPI with CDK2 PMID:23455922; 5 more
- ZCCHC13: enables, IPI with SIAH1 PMID:25416956; IPI with SNRPA PMID:32296183; IPI with ZNF250 PMID:32296183; IPI with ZNF648 PMID:32296183; 1 more
- PLSCR2: enables, IPI with FAM221B PMID:32296183; IPI with COQ9 PMID:32296183; IPI with AQP1 PMID:32296183; IPI with OTX1 PMID:32296183; 9 more
- BCL2L1: enables, IPI with BCLAF1 PMID:10837489; IPI with BCL2L14 PMID:11054413; IPI with MOAP1 PMID:11060313; IPI with RTN4 PMID:11126360; 155 more
- ANGPT1: enables, IPI with TEK PMID:20708158; IPI with MAPK8IP2 PMID:25814554; IPI with TEK PMID:29106382; IPI with TEK PMID:32822567
- KRT39: enables, IPI with UniProtKB:A0A1B0GWI1 PMID:32296183; IPI with HGS PMID:32296183; IPI with KRT86 PMID:32296183; IPI with KDM1A PMID:32296183; 30 more
- GDF5-AS1 (GDF5 antisense RNA 1): enables, IPI with RHBDD2 PMID:32296183
- P3H1: enables, IPI with CRTAP (occurs in nucleus) PMID:30021884; IPI with CRTAP (occurs in nucleus) PMID:33961781; IPI with CRTAP PMID:39245686; IPI with PPIB PMID:39245686
- PLA2G7: enables, IPI with PTPRN PMID:28514442; IPI with PTPRN PMID:33961781
- VPS51: enables, IPI with STX6 PMID:20685960; IPI with VPS53 PMID:20685960; IPI with VPS52 PMID:20685960; IPI with VPS54 PMID:20685960; 7 more
- LIPH: enables, IPI with C3orf52 PMID:32336749
- TEKTL1: enables, IPI with MAGEA11 PMID:32296183; IPI with MESD PMID:32296183
- P2RX7: enables, IPI with EMP1 PMID:12107182; IPI with EMP2 PMID:12107182; IPI with EMP3 PMID:12107182; IPI with PMP22 PMID:12107182; 12 more
- TMCO2: enables, IPI with SDCBP PMID:32296183; IPI with PTPN9 PMID:32296183; IPI with UBASH3A PMID:32296183; IPI with TCEANC PMID:32296183; 2 more
- TNFRSF19: enables, IPI with PEBP1 PMID:30337686; IPI with PHB1 PMID:30337686; IPI with ARHGDIA PMID:30337686; IPI with SGTA PMID:32296183; 3 more
- SERP1: enables, IPI with TMEM79 PMID:25416956; IPI with FRMD3 PMID:32296183; IPI with BSCL2 PMID:32296183; IPI with GPR37L1 PMID:32296183; 39 more
- TBL1Y: enables, IPI with NCOR2 PMID:30341416
- KCTD19: enables, IPI with ZSCAN22 PMID:32296183
- TUT4: enables, IPI with TIFA PMID:16643855; IPI with LIN28B PMID:19703396; IPI with LIN28A PMID:19703396; IPI with MOV10 PMID:30122351
- DNMT3A: enables, IPI with EED PMID:16357870; IPI with EZH2 (occurs in nucleus) PMID:16357870; IPI with SETDB1 (occurs in euchromatin) PMID:16682412; IPI with UniProtKB:Q9QR71 PMID:16983096; 20 more
- TAC3: enables, IPI with TACR3 PMID:23597562; IPI with UniProtKB:A0A087WZY1 PMID:32296183; IPI with UniProtKB:A5D903 PMID:32296183; IPI with JPH3 PMID:32814053
- HIGD2B: enables, IPI with POU4F2 PMID:32296183; IPI with GPSM3 PMID:32296183
- ODC1: enables, IPI with KAT5 PMID:25416956; IPI with GORASP2 PMID:25416956; IPI with OAZ3 PMID:25416956; IPI with OAZ3 PMID:28514442; 6 more
- MAPK13: enables, IPI with PRKD1 PMID:19135240; IPI with FPR1 PMID:22447027; IPI with POTEF PMID:28514442; IPI with STAT3 PMID:32852592; 2 more
- BORCS5: enables, IPI with PUF60 PMID:16189514; IPI with PUF60 PMID:25416956; IPI with SNAPIN, BLOC1S1, BLOC1S2, BORCS7 PMID:25898167; IPI with KLC1 PMID:25898167; 7 more
- GET1: enables, IPI with CAMLG PMID:31417168; IPI with CAMLG PMID:32187542; IPI with APOA2 PMID:32296183; IPI with TFRC PMID:32296183; 27 more
- TRIM35: enables, IPI with UniProtKB:I6L957 PMID:32296183; IPI with PDCD5 PMID:32296183; IPI with PRKAB2 PMID:32296183; IPI with TRAPPC6A PMID:32296183; 37 more
- SAMHD1: enables, IPI with TIRAP PMID:21903422; IPI with CDK1 PMID:23601106; IPI with MRE11 PMID:28834754; IPI with RBBP8 PMID:28834754; 3 more
- S100P: enables, IPI with S100Z PMID:11747429; IPI with UniProtKB:Q9CXW3 PMID:12042313; IPI with S100A1 PMID:15171681; IPI with MYH9 PMID:15171681; 26 more
- ZSCAN5B (zinc finger and SCAN domain containing 5B): enables, IPI with ZBTB7B PMID:32296183; IPI with RINT1 PMID:32296183; IPI with PSPC1 PMID:32296183
- RASA2: enables, IPI with NOLC1 PMID:33961781
- RANBP9: enables, IPI with HIPK2 PMID:12220523; IPI with S100A7 PMID:12421467; IPI with DISC1 PMID:12812986; IPI with DYRK1A PMID:14500717; 11 more
- MPHOSPH8: enables, IPI with UniProtKB:P68431 PMID:20871592; IPI with SETDB1 PMID:20871592; IPI with EHMT1 PMID:20871592; IPI with UniProtKB:Q8IVG9 PMID:23532874; 4 more
- NEDD1: enables, IPI with HAUS6 PMID:19369198; IPI with UniProtKB:P0DMV8 PMID:27137183; IPI with UniProtKB:P0DMV9 PMID:27137183
- YTHDF1: enables, IPI with YTHDF3 PMID:28106072; IPI with YTHDF3 PMID:28514442; IPI with VPS37C PMID:32296183; IPI with PRR32 PMID:32296183; 18 more
- MRI1: enables, IPI with PLEKHF2 PMID:32296183; IPI with PICK1 PMID:32296183; IPI with COG6 PMID:32296183; IPI with PRPF40A PMID:32814053; 6 more
- BCL6: enables, IPI with HDAC9 PMID:12590135; IPI with HDAC4 PMID:16147992; IPI with TRIB3 PMID:16147992; IPI with HDAC9 PMID:16147992; 43 more
- COL8A1: enables, IPI with KRTAP10-7 PMID:25416956; IPI with KRTAP10-8 PMID:25416956; IPI with SP4 PMID:25416956; IPI with CREB5 PMID:25416956; 67 more
- FAAP100: enables, IPI with FANCA PMID:17396147; IPI with FANCB PMID:17396147; IPI with MDFI PMID:25416956; IPI with HOXA1 PMID:32296183; 5 more
- ZNF512B: enables, IPI with TRAF1 PMID:25416956; IPI with FHL3 PMID:25416956; IPI with SIAH1 PMID:25416956; IPI with FHL3 PMID:28514442; 16 more
- C8orf17: enables, IPI with FTL PMID:17143515; IPI with TSPO PMID:17143515
- GSG1 (germ cell associated 1): enables, IPI with TRAF2 PMID:25416956; IPI with SDCBP PMID:32296183; IPI with ARFIP2 PMID:32296183; IPI with SYT16 PMID:32296183; 4 more
- AGPAT1 (1-acylglycerol-3-phosphate O-acyltransferase 1): enables, IPI with MEOX2 PMID:25416956; IPI with RNASEH2A PMID:28514442; IPI with RNASEH2A PMID:33961781
- EXOSC1: enables, IPI with EXOSC7 PMID:11812149; IPI with EXOSC7 (occurs in exosome (RNase complex)) PMID:11812149; IPI with EXOSC5 PMID:11812149; IPI with EXOSC5 (occurs in exosome (RNase complex)) PMID:11812149; 47 more
- F7: enables, IPI with F3 PMID:15522303; IPI with F3 PMID:15664864; IPI with F3 PMID:25241761; IPI with F3 PMID:3455766; 3 more
- DBT: enables, IPI with PPM1K PMID:22291014; IPI with COX4I1 PMID:28514442; IPI with GRPEL2 PMID:28514442; IPI with MRRF PMID:28514442; 8 more
- BCL2L12: enables, IPI with UBC PMID:19376117; IPI with BAX PMID:29749471; IPI with BAX PMID:33961781
- P2RY4: enables, IPI with OPTN PMID:32814053
- SLC15A4: enables, IPI with GLP1R PMID:23864651; IPI with SLC15A3 PMID:24695226; IPI with NOD2 PMID:24695226; IPI with TASL (occurs in endolysosome membrane) PMID:28514442; 5 more
- ZNF534: enables, IPI with C1QC PMID:32296183; IPI with AGAP1 PMID:32296183; IPI with WDR83OS PMID:32296183
- FXYD3: enables, IPI with TIMM23 PMID:32296183; IPI with GPR42 PMID:32296183; IPI with FFAR2 PMID:32296183; IPI with KCNN4 PMID:32296183; 52 more
- DNAJA3 (DnaJ heat shock protein family (Hsp40) member A3): enables, IPI with HSPA9 PMID:10411904; IPI with ERBB2 PMID:15520177; IPI with HSPA9 PMID:15520177; IPI with NFKBIA PMID:15601829; 46 more
- XAGE1A: enables, IPI with YAF2 PMID:25416956; IPI with BANP PMID:25416956; IPI with SETBP1 PMID:25416956; IPI with YY1 PMID:32296183; 3 more
- EMC9: enables, IPI with EMC2 PMID:16189514; IPI with EMC2 PMID:22119785; IPI with EMC2 PMID:25416956; IPI with EMC2 PMID:28514442; 5 more
- PCDHB3: enables, IPI with TEPSIN PMID:32296183
- ZNF497: enables, IPI with GOLGA6L9 PMID:32296183; IPI with CYSRT1 PMID:32296183; IPI with SULT2B1 PMID:32296183; IPI with NOTCH2NLC PMID:32296183; 44 more
- CD180: enables, IPI with LY86 PMID:21857663
- SNAPC1: enables, IPI with SNAPC4 PMID:11056176; IPI with SNAPC3 PMID:11056176; IPI with SNAPC4 PMID:28514442; IPI with SNAPC3 PMID:28514442; 9 more
- PFDN1: enables, IPI with GIT1 PMID:16169070; IPI with PFDN2 PMID:16876117; IPI with GIT1 PMID:21900206; IPI with PFDN2 PMID:28514442; 5 more
- GTF3C3: enables, IPI with MYC PMID:17314511; IPI with HTT PMID:17500595; IPI with UniProtKB:A0A384ME25 PMID:32814053; IPI with UniProtKB:A2RU56 PMID:32814053; 62 more
- NAP1L3: enables, IPI with NAP1L2 PMID:32296183; IPI with GFAP PMID:32814053; IPI with NDUFV2 PMID:32814053; IPI with DNM2 PMID:32814053; 3 more
- ARHGAP1: enables, IPI with RHOA PMID:11927263; IPI with BNIPL PMID:12901880; IPI with RHOC PMID:16189514; IPI with RHOA PMID:16189514; 5 more
- CDC25A: enables, IPI with CHEK2 PMID:11298456; IPI with YWHAZ PMID:15161933; IPI with YWHAQ PMID:19289404; IPI with YWHAQ PMID:28330616; 7 more
- RAB3IL1 (RAB3A interacting protein like 1): enables, IPI with NUDT18 PMID:16189514; IPI with RAB3IP PMID:16189514; IPI with NUDT18 PMID:19060904; IPI with RAB3IP PMID:19060904; 27 more
- PDAP1: enables, IPI with PELI1 PMID:32296183; IPI with KLHL36 PMID:33961781
- CTDP1: enables, IPI with GTF2F1 PMID:12732728; IPI with FANCI PMID:31240132; IPI with GTF2F1 PMID:9765293
- ABITRAM: enables, IPI with UniProtKB:P27958-PRO_0000037576 PMID:15607035; IPI with HMBOX1 PMID:25416956; IPI with PUS10 PMID:28514442; IPI with MESD PMID:32296183; 4 more
- ADA: enables, IPI with DPP4 PMID:14684150; IPI with POTEF PMID:28514442; IPI with POTEF PMID:33961781; IPI with DPP4 PMID:7594462; 1 more
- MLIP: enables, IPI with MAPK9 PMID:32296183
- SPAG7: enables, IPI with LXN PMID:32296183
- HSFX1 (heat shock transcription factor family, X-linked 1): enables, IPI with ATXN1 PMID:16713569; IPI with SYP PMID:32296183; IPI with KRTAP12-2 PMID:32296183; IPI with MICOS13 PMID:32296183; 6 more
- ZFAND1: enables, IPI with PSMA1 PMID:29804830; IPI with PSMC4 PMID:29804830; IPI with VCP PMID:29804830; IPI with PSMD1 PMID:29804830
- ATG2A: enables, IPI with GABARAP PMID:20562859; IPI with GABARAPL2 PMID:20562859; IPI with MAP1LC3B PMID:20562859; IPI with GABARAPL1 PMID:20562859; 7 more
- ITPRIP: enables, IPI with NLGN3 PMID:25464930; IPI with PGRMC2 PMID:32296183; IPI with RASSF3 PMID:32296183; IPI with SGTB PMID:32296183; 1 more
- ACAT2: enables, IPI with TERF1 PMID:21044950; IPI with LNX1 PMID:25416956; IPI with ZNF76 PMID:32296183; IPI with WWOX PMID:32296183
- HACD3: enables, IPI with VAPB PMID:18160438; IPI with UniProtKB:P27958-PRO_0000037576 PMID:18160438; IPI with UniProtKB:Q03463-PRO_0000278740 PMID:18160438; IPI with FKBP8 PMID:18160438; 10 more
- IRF2BP1: enables, IPI with JDP2 PMID:18671972
- KRTAP5-11: enables, IPI with CYSRT1 PMID:32296183; IPI with VGLL3 PMID:32296183; IPI with GLRX3 PMID:32296183; IPI with RGS20 PMID:32296183; 52 more
- TCAF2: enables, IPI with LRRC15 PMID:33961781; IPI with LRRC15 PMID:40205054
- RNF113A (ring finger protein 113A): enables, IPI with SNRNP200 PMID:22365833; IPI with IK PMID:22365833; IPI with SF3B2 PMID:22365833; IPI with CXCR4 PMID:28978524
- SMARCA5 (SNF2 related chromatin remodeling ATPase 5): enables, IPI with BAZ1A (occurs in nucleus) PMID:10655480; IPI with BAZ2B PMID:10662543; IPI with BAZ1A (occurs in nucleus) PMID:11980720; IPI with BAZ1B (occurs in nucleus) PMID:11980720; 13 more
- PLXDC1: enables, IPI with CTTN PMID:15574754
- DELE1: enables, IPI with DAP3 PMID:20563667; IPI with CRX PMID:25416956; IPI with TOR1A PMID:32814053; IPI with KLF11 PMID:32814053; 6 more
- TMEM43: enables, IPI with UniProtKB:P23242; IPI with EMD (occurs in nucleus; occurs in nuclear membrane) PMID:21391237; IPI with SUN2 PMID:21391237; IPI with SIAH1 PMID:25416956; 15 more
- BTBD2: enables, IPI with TOP1 PMID:12878161; IPI with TRIM5 PMID:12878161; IPI with TP53 PMID:16169070; IPI with COPS6 PMID:16169070; 16 more
- INPPL1: enables, IPI with BCAR1 PMID:11158326; IPI with SORBS1 PMID:12504111; IPI with SORBS3 PMID:16302969; IPI with ITSN1 PMID:18692052; 12 more
- ZNF354C: enables, IPI with TRIM28 PMID:33154469
- CCDC120: enables, IPI with CYTH2 PMID:16189514; IPI with CYTH3 PMID:25416956; IPI with TRAF1 PMID:25416956; IPI with KRT31 PMID:25416956; 135 more
- OLFM1: enables, IPI with DISC1 PMID:17043677; IPI with UniProtKB:Q6FHY5 PMID:32296183
- FHIP1A (FHF complex subunit HOOK interacting protein 1A): enables, IPI with AKTIP PMID:32073997; IPI with AKTIP PMID:33961781; IPI with AKTIP PMID:34882091
- H2AC18: enables, IPI with SMARCB1 PMID:31759698; IPI with UniProtKB:Q9QR71 PMID:31759698; IPI with UniProtKB:U3KQK0 PMID:32296183
- GANAB: enables, IPI with PRKCSH PMID:10929008
- WDR37: enables, IPI with UniProtKB:Q6FHY5 PMID:32296183; IPI with PACS1 PMID:34642815; IPI with PACS2 PMID:34642815
- PMS2: enables, IPI with MLH1 PMID:11292842; IPI with MLH1 PMID:11793469; IPI with MLH1 PMID:12810663; IPI with MLH1 PMID:16083711; 14 more
- GPATCH3: enables, IPI with MAVS PMID:28414768
- SNCB: enables, IPI with MORN4 PMID:32296183; IPI with PIAS1 PMID:32814053; IPI with APP PMID:32814053; IPI with SNCA PMID:32814053; 4 more
- PHLPP1: enables, IPI with PRKCB PMID:18162466; IPI with SCRIB PMID:19615732; IPI with SCRIB PMID:21701506; IPI with UniProtKB:Q80U72 PMID:21701506; 5 more
- TBX3: enables, IPI with PML PMID:22002537; IPI with CA8 PMID:25416956; IPI with TLE5 PMID:25416956; IPI with PRR20D PMID:32296183; 3 more
- RAB7A: enables, IPI with PIK3C3 PMID:14617358; IPI with PIK3R4 PMID:14617358; IPI with HOOK1 PMID:15471887; IPI with RILP PMID:15933719; 35 more
- HES6: enables, IPI with TLE1 PMID:20211142; IPI with KRTAP10-9 PMID:32296183; IPI with RAB2A PMID:32296183; IPI with SMARCD1 PMID:32296183; 2 more
- SLC35D4: enables, IPI with STX7 PMID:32296183
- AMTN: enables, IPI with FAM20C PMID:25789606; IPI with BAG6 PMID:32296183
- ELOVL3: enables, IPI with CERS2 PMID:20937905; IPI with TECR PMID:38422897
- MCUB: enables, IPI with SETDB1 PMID:33961781
- ABHD17C: enables, IPI with UniProtKB:A0A6Q8PF08 PMID:32814053; IPI with TOR1A PMID:32814053; IPI with PHYH PMID:32814053; IPI with A2M PMID:32814053; 9 more
- PTPN6: enables, IPI with CD33 PMID:10206955; IPI with CD300A (occurs in natural killer cell) PMID:10540326; IPI with CD33 PMID:10556798; IPI with GRB2 PMID:10660620; 62 more
- VPS72: enables, IPI with RUVBL1 PMID:15647280; IPI with MDFI PMID:16189514; IPI with RUVBL1 PMID:16230350; IPI with HMBOX1 PMID:25416956; 6 more
- VWC2L: enables, IPI with OTX1 PMID:27107012; IPI with FHL3 PMID:27107012; IPI with CYSRT1 PMID:32296183; IPI with ZNF20 PMID:32296183; 21 more
- ZNF789: enables, IPI with HEXIM2 PMID:32296183
- ARHGEF17: enables, IPI with RERG PMID:28514442; IPI with OTX1 PMID:32296183; IPI with RASL11A PMID:33961781; IPI with RERG PMID:33961781
- SLC35F6: enables, IPI with SLC25A5 PMID:19154410; IPI with FOLR1 PMID:32296183; IPI with GJA8 PMID:32296183; IPI with AQP6 PMID:32296183; 5 more
- GPER1: enables, IPI with EGFR PMID:20551055; IPI with KRT8 PMID:21149639; IPI with KRT7 PMID:21149639; IPI with RAMP3 PMID:23674134; 7 more
- HARS2: enables, IPI with AGTRAP PMID:25416956
- HIGD1C: enables, IPI with FARS2 PMID:32296183; IPI with APOC1 PMID:32296183; IPI with GAD2 PMID:32296183; IPI with TCEA2 PMID:32296183; 8 more
- NIPAL3: enables, IPI with EDA PMID:25416956; IPI with EDA PMID:31515488; IPI with CD79A PMID:32296183; IPI with ATP6V0C PMID:32296183; 10 more
- BEST3: enables, IPI with GSC2 PMID:32296183
- ZBTB12: enables, IPI with NCK2 PMID:32296183; IPI with GRB2 PMID:32296183; IPI with ZBTB26 PMID:32296183
- UHRF2 (ubiquitin like with PHD and ring finger domains 2): enables, IPI with PCNP PMID:12176013; IPI with CDK2 PMID:15178429; IPI with TP53 PMID:21952639; IPI with RB1 PMID:21952639; 7 more
- POLE: enables, IPI with POLE2 (occurs in epsilon DNA polymerase complex) PMID:10801849; IPI with POLE2 (occurs in epsilon DNA polymerase complex) PMID:28514442; IPI with ABHD16A PMID:32296183; IPI with POLE2 (occurs in epsilon DNA polymerase complex) PMID:32296183; 3 more
- PTGDR (prostaglandin D2 receptor): enables, IPI with ANKRD13C PMID:20959461; IPI with GGA3 PMID:32334026; IPI with RAMP1 (occurs in plasma membrane) PMID:39083597; IPI with RAMP2 (occurs in plasma membrane) PMID:39083597; 1 more
- GRAMD2A: enables, IPI with EMD PMID:32296183; IPI with BNIP2 PMID:32296183; IPI with TRAF3IP3 PMID:32296183
- MAPK8IP1: enables, IPI with UniProtKB:P12023 PMID:11517249; IPI with APP PMID:11724784; IPI with MAP3K13 PMID:11726277; IPI with EGFR PMID:16273093; 13 more
- CD70: enables, IPI with CD27 PMID:12324477; IPI with CD27 PMID:28514442; IPI with ELOVL4 PMID:32296183; IPI with CD27 PMID:32822567; 2 more
- YIF1B: enables, IPI with GPR37 PMID:28298427; IPI with ABCB9 PMID:30877195; IPI with LXN PMID:32296183; IPI with CKAP4 PMID:33961781
- SPC25: enables, IPI with NDC80 PMID:14699129; IPI with NDC80 (occurs in Ndc80 complex) PMID:14699129; IPI with SPC24 (occurs in kinetochore) PMID:14738735; IPI with NDC80 (occurs in Ndc80 complex) PMID:15961401; 13 more
- TMEM106A: enables, IPI with GOSR2 PMID:32296183; IPI with TSPAN4 PMID:32296183; IPI with ENTPD3 PMID:32296183; IPI with IGFBP5 PMID:32296183; 8 more
- MLF2: enables, IPI with DNAJB6 PMID:23414517; IPI with HSPB8 PMID:23414517; IPI with DNAJB6 PMID:25036637; IPI with BAG2 PMID:25036637; 13 more
- MEST: enables, IPI with C6orf47 PMID:32296183; IPI with GAD2 PMID:32296183; IPI with RNF19B PMID:32296183; IPI with LIME1 PMID:32296183; 2 more
- SGK3: enables, IPI with ITCH PMID:16888620
- STMN4: enables, IPI with SNAPC5 PMID:32296183; IPI with ABHD16A PMID:32296183; IPI with MALL PMID:32296183; IPI with AGTRAP PMID:32296183; 8 more
- REM2: enables, IPI with CYSRT1 PMID:32296183; IPI with KRTAP1-1 PMID:32296183
- HPCAL4: enables, IPI with DTX2 PMID:16189514; IPI with DTX2 PMID:25416956; IPI with FAM131C PMID:25416956; IPI with TTC12 PMID:25416956; 16 more
- ARFGAP1: enables, IPI with LRRK2 (occurs in cytosol) PMID:22363216; IPI with GRN PMID:25416956; IPI with TRIM23 PMID:25416956; IPI with KRTAP10-9 PMID:25416956; 13 more
- DKK1: enables, IPI with LRP6 PMID:11448771; IPI with MDFI PMID:16189514; IPI with KREMEN1 PMID:17804805; IPI with MDFI PMID:19060904; 8 more
- NELFA: enables, IPI with NELFCD (occurs in nucleus; occurs in NELF complex) PMID:12612062; IPI with NELFCD PMID:20211142; IPI with NELFCD PMID:24981860; IPI with SIAH1 PMID:25416956; 13 more
- DCDC2B: enables, IPI with FHL3 PMID:25416956; IPI with MTUS2 PMID:25416956; IPI with KRT40 PMID:25416956; IPI with BANP PMID:25416956; 8 more
- RNF7: enables, IPI with ASB12 PMID:16325183; IPI with ASB7 PMID:16325183; IPI with ASB6 PMID:16325183; IPI with ASB1 PMID:16325183; 21 more
- PREB: enables, IPI with MIA2 PMID:25202031; IPI with MIA2 PMID:27170179
- CROT: enables, IPI with HIP1 PMID:32814053; IPI with PRPF40A PMID:32814053; IPI with CASP6 PMID:32814053; IPI with RAN PMID:32814053; 1 more
- ACSF3: enables, IPI with GLP1R PMID:23864651; IPI with KCTD14 PMID:28514442; IPI with MATN4 PMID:32296183; IPI with TRIM27 PMID:32296183; 6 more
- ELK4: enables, IPI with SIRT7 PMID:22722849
- CHDH: enables, IPI with NOTCH2NLA PMID:25416956; IPI with KLK6 PMID:32814053
- SLC16A2: enables, IPI with FAM234A PMID:35271311; IPI with FAM234A PMID:40355756
- KCNA2: enables, IPI with KCNAB2 PMID:21357749; IPI with CAMLG PMID:25416956; IPI with CAMLG PMID:32296183; IPI with FAM3C PMID:32296183; 3 more
- LENG8: enables, IPI with SEM1 PMID:16239144; IPI with MAPK1IP1L PMID:19060904; IPI with SNRPA PMID:25416956; IPI with CEP70 PMID:25416956; 45 more

Complexes and other annotated entities (19):
- Amyloid-beta protein 42 complex: enables, IPI with ADRB2 PMID:20395454
- DNA polymerase alpha:primase complex: enables, IPI with HELB PMID:12181327
- Ku70:Ku80 complex: enables, IPI with HMBOX1 PMID:23685356; IPI with TERF2 (occurs in chromosome, telomeric region) PMID:24095731; IPI with CNOT12 PMID:25749521
- piR-31531: enables, IPI with HNRNPU PMID:37332045
- Shelterin complex: enables, IPI with PINX1 PMID:18202258; IPI with DCLRE1B PMID:18202258
- ERCC1-XPF endonuclease complex: enables, IPI with TERF2 PMID:14690602
- ESCRT-III complex: enables, IPI with VPS4A PMID:18606141
- IkappaB kinase complex: enables, IPI with TFRC PMID:23016877
- Fibrinogen complex: enables, IPI with FBLN1 (occurs in blood plasma) PMID:7642629
- Integrin alphaX-beta2 complex: enables, IPI with SPP1 PMID:25839998
- Telomerase catalytic core complex: enables, IPI with XRCC6 PMID:12377759; IPI with XRCC5 PMID:12377759; IPI with SMG6 PMID:12676087; IPI with SMG6 PMID:17940095
- Amyloid-beta protein 40/42 oligomeric complex: enables, IPI with CD36 PMID:29518356
- Amyloid-beta protein 42 oligomeric complex: enables, IPI with PRNP PMID:23386614
- MBD2/NuRD nucleosome remodeling and deacetylase complex: enables, IPI with APPL2 PMID:15016378; IPI with APPL1 PMID:15016378; IPI with NACC2 PMID:22926524
- SAGA complex, KAT2A variant: enables, IPI with SF3B3 PMID:11564863; IPI with DDB1 PMID:11564863; IPI with DDB2 PMID:11564863
- Cyclin A1-CDK2 complex: enables, IPI with INCA1 PMID:15159402
- CST complex: enables, IPI with ACD (part of regulation of telomere capping; part of regulation of establishment of protein localization to telomere) PMID:25172512
- COP9 signalosome variant 1: enables, IPI with NOD2 PMID:17337451; IPI with NOD1 PMID:17337451
- Exon junction core complex, MAGOH variant: enables, IPI with POLDIP3 PMID:18423201
